# palmitoyltransferase complex

Organism: Danio rerio
Source: Gene Ontology annotations
Aspect: cellular component
Evidence codes: IBA biological aspect of ancestor

A protein complex with palmitoyltransferase activity.

Genes annotated directly (1):
- golga7bb (golgin A7 family, member Bb): part of, IBA

Further genes annotated to more specific terms (4):
- ormdl1 (ORMDL sphingolipid biosynthesis regulator 1)
- ormdl3 (ORMDL sphingolipid biosynthesis regulator 3)
- sptssb (serine palmitoyltransferase, small subunit B)
- sptssa (serine palmitoyltransferase, small subunit A)

Identifier: GO:0002178
Parent terms: is a transferase complex
Child terms with annotated genes: serine palmitoyltransferase complex (4)
